Set: sodium channel regulator activity
Species: Homo sapiens
Database: Harmonizome dataset GO Molecular Function Annotations 2015
Description: Modulates the activity of a sodium channel. (Gene Ontology, GO_0017080)
Link: http://amigo.geneontology.org/amigo/term/GO:0017080
Set type: molecular function

Genes (30):
ATP2B4, CAMK2D, CAV3, FGF12, FGF13, FXYD1, FXYD2, FXYD3, FXYD4, FXYD5, FXYD7, GPD1L, GPLD1, NEDD4, NEDD4L, NOS1, PCSK9, PKP2, PTPN3, RANGRF, SCLT1, SCN1B, SCN2B, SCN3B, SCN4B,
SGK1, SGK2, SNTA1, TMPRSS3, YWHAH
